# positive regulation of long-term synaptic depression

Organism: Canis lupus familiaris
Source: Gene Ontology annotations
Aspect: biological process
Evidence codes: IEA electronic annotation

Any process that activates or increases the frequency, rate or extent of long term synaptic depression.

Genes annotated directly (3):
- CBLN1 (cerebellin 1 precursor): involved in, IEA
- GRID2 (glutamate ionotropic receptor delta type subunit 2): involved in, IEA
- KCNB1 (potassium voltage-gated channel subfamily B member 1): involved in, IEA

Identifier: GO:1900454
Synonyms: positive regulation of long term synaptic depression; up regulation of long term synaptic depression; up-regulation of long term synaptic depression; upregulation of long term synaptic depression
Parent terms: is a positive regulation of biological process; is a regulation of long-term synaptic depression
Regulates: positively regulates long-term synaptic depression
